GO term: ruffle assembly
Species: Bos taurus
Database: Gene Ontology annotations
Description: The aggregation, arrangement and bonding together of a set of components to form a ruffle, a projection at the leading edge of a crawling cell; the protrusions are supported by a microfilament meshwork. The formation of ruffles (also called membrane ruffling) is thought to be controlled by a group of enzymes known as Rho GTPases, specifically RhoA, Rac1 and cdc42.
Identifier: GO:0097178
Synonyms: membrane ruffle formation; membrane ruffling
Parent terms: is a ruffle organization; is a plasma membrane bounded cell projection assembly
Aspect: biological process
Evidence codes: IBA biological aspect of ancestor; IEA electronic annotation; ISS sequence or structural similarity

Genes annotated directly (1):
- AIF1 (allograft inflammatory factor 1): involved in, ISS; IBA

Genes annotated directly: involved in, IEA (4):
- ARF6 (ADP ribosylation factor 6)
- RAC1 (Rac family small GTPase 1)
- PIP5K1A (phosphatidylinositol-4-phosphate 5-kinase type 1 alpha)
- INPP5K (inositol polyphosphate-5-phosphatase K)
